# PMC8387919-mmc2.xlsx-ST8 NEUROG3 And Islets expr-Unnamed 2 NEUROG3

Organism: Homo sapiens
Source: Enrichr library Rummagene transcription factors
Set type: gene sets mined from supplementary tables of open-access papers
Resource: https://rummagene.com/

Genes (290):
AACS ABCC8 ABHD13 ACOT8 ACTN3 ADARB2 ADGRB1 AGFG2 AGT AHCYL1 AIFM3 AMER3 AOC1 ARC ARL4D ASIC2 ASS1 ATP2B4 ATP6V1G2 AZGP1 BAIAP2L2 BAIAP3 BAMBI BDKRB2 BICDL1
BMP4 BORCS5 BTBD17 C1QL1 C2CD4C CACNA1A CACNA1C CACNB2 CADPS CALM1 CAMKK1 CBFA2T2 CCDC33 CCDC88B CCDC91 CD99L2 CDH18 CDH22 CDKAL1 CELF3 CELF4 CELF5 CERKL CFAP157 CFAP65
CHGA CHRNA1 CHRNA4 CHRNB4 CIBAR2 CISD1 CLDN5 CLEC14A CLEC4G CLMP CLVS1 CNGA4 CNIH3 COMP CORO2B COTL1 COX10 COX7A2L CPE CRISPLD1 CRYBA2 CTNNA2 CTSF CYP2J2 DACH1
DACT3 DCC DDC DENND4A DIRAS2 DISC1 DOK3 DRC3 DSCAM DUSP4 EGLN3 ELK3 ERN1 ETNK1 ETV5 FAM135B FBXL4 FMNL1 FOXA2 FSTL4 FTCD GABBR2 GAD2 GADD45G GAP43
GAREM1 GCK GDAP1 GFRA1 GNAO1 GPD1L GPR142 GPR39 GPR6 GPR61 GSTO2 H2BC11 HCFC2 HEPACAM2 HMCN2 HS3ST3B1 HSD17B7 INSM1 IRX1 IRX2 KAT2B KCNA3 KCNB2 KCNE4 KCNJ11
KCNK16 KCNK9 KCNMA1 KDM6B KIF19 KIF4A KIF4B KIF6 KLHL2 KLHL29 LDB2 LDLRAP1 LMX1A LMX1B LRP1B LRP8 LRRTM1 LRRTM4 LTBP2 MAFF MAP1B MBP MCHR1 MGAT4A MLXIPL
MSRA MVB12B MYADM MYO18B NAP1L5 NAV3 NBEA NECAB3 NECTIN1 NETO1 NEURL1 NEURL1B NEUROD1 NEUROG3 NKX2-2 NKX6-1 NLRP1 NOL4 NPTX2 ODAD3 OLFML2B OTUD5 PAX1 PAX4 PCBP3
PCDH9 PCSK1 PDE2A PDE5A PELI2 PGRMC2 PI15 PIM2 PLA2G6 PLB1 PPP1CB PPP1R14C PRADC1 PRICKLE2 PRKAG2 PSCA PTGES2 PTPRM PTS QDPR RAB11A RAP1GAP2 RASGRP1 RETREG1 RFX3
RGS16 RGS4 RGS8 RGS9 RIMBP2 RINL RNF128 RNF8 RPS6KL1 RSAD2 RSPH1 RTN4 RUNX1T1 RYBP SARAF SCG2 SDK2 SEC11C SEC14L5 SERINC2 SESN3 SEZ6L SGCD SH2D3C SH3PXD2A
SLC14A2 SLC16A2 SLC18A2 SLC28A3 SLC30A8 SLC45A1 SLC4A8 SLC7A4 SLC7A5 SLC8A1 SMPD3 SOX1 SPAG16 SPATC1L SPTBN4 SRRM4 SSTR1 SSTR2 SSTR5 ST18 ST6GALNAC5 STX2 STXBP1 STXBP5L SUSD2
SYNPR SYT13 SYT3 SYT7 TAC1 TBC1D2 TBCC TDRKH THSD4 THY1 TMEM132B TMEM132C TMEM164 TMEM176B TMEM45B TMEM53 TMEM61 TNFRSF11A TNFSF13B TNR TOR2A TOX TP53INP1 TPGS1 TRIM9
TRIQK TRPV2 TSPAN5 TTC7B TTLL6 UBE2QL1 UNC13D VAV3 VWA3B VWC2L WBP2 WSCD1 XBP1 ZBTB18 ZBTB7C

Study: PMC8387919
